Organism: Homo sapiens
Source: Human Phenotype Ontology gene annotations

Genes with this phenotype in their diseases (3):
- PLCB4 (phospholipase C beta 4): Auriculocondylar syndrome (ORPHA:137888, frequent)
- EDN1 (endothelin 1): Auriculocondylar syndrome (ORPHA:137888, frequent)
- GNAI3 (G protein subunit alpha i3): Auriculocondylar syndrome (ORPHA:137888, frequent)

Further genes annotated to more specific terms (11):
- CACHD1 (cache domain containing 1)
- DHX30 (DExH-box helicase 30)
- FGFR2 (fibroblast growth factor receptor 2)
- FGFR3 (fibroblast growth factor receptor 3)
- HS2ST1 (heparan sulfate 2-O-sulfotransferase 1)
- KDM2B (lysine demethylase 2B)
- NSD2 (nuclear receptor binding SET domain protein 2)
- STEEP1 (STING1 ER exit protein 1)
- TCTN3 (tectonic family member 3)
- TWIST1 (twist family bHLH transcription factor 1)
- ZNF462 (zinc finger protein 462)

Phenotype: Abnormality of the crus of the helix
An abnormality of the crus of the helix, which is the horizontal piece of cartilage located outside the ear canal that divides the upper and lower parts of the ear.
Identifier: HP:0009895
Synonyms: Abnormality of the crus of the ear
Parent terms: is a Abnormal helix morphology; is a Abnormal external ear cartilage morphology
Child terms with annotated genes: Horizontal crus of helix (1); Underdeveloped crus of the helix (1); Prominent crus of helix (7); Absent crus of helix (2)
